Ganglioside GQ1c (d18:0/22:1(13Z))
Homo sapiens, Harmonizome dataset HMDB Metabolites of Enzymes

Link: http://www.hmdb.ca/metabolites/HMDB11940
Set type: metabolite
Association: protein-metabolite associations by manual literature curation
Measurement: association by literature curation

Genes (39):
- B3GALT5 (beta-1,3-galactosyltransferase 5)
- B3GNT5 (UDP-GlcNAc:betaGal beta-1,3-N-acetylglucosaminyltransferase 5)
- CD1A (CD1a molecule)
- CD1B (CD1b molecule)
- CD1C (CD1c molecule)
- CD1D (CD1d molecule)
- CD1E (CD1e molecule)
- CPTP (ceramide-1-phosphate transfer protein)
- GBA2 (glucosylceramidase beta 2)
- GBGT1 (globoside alpha-1,3-N-acetylgalactosaminyltransferase 1 (FORS blood group))
- GLTP (glycolipid transfer protein)
- GLTPD2 (glycolipid transfer protein domain containing 2)
- GM2A (ganglioside GM2 activator)
- GPAA1 (glycosylphosphatidylinositol anchor attachment 1)
- LBP (lipopolysaccharide binding protein)
- NPC2 (NPC intracellular cholesterol transporter 2)
- PIGA (phosphatidylinositol glycan anchor biosynthesis class A)
- PIGB (phosphatidylinositol glycan anchor biosynthesis class B)
- PIGC (phosphatidylinositol glycan anchor biosynthesis class C)
- PIGF (phosphatidylinositol glycan anchor biosynthesis class F)
- PIGG (phosphatidylinositol glycan anchor biosynthesis class G (EMM blood group))
- PIGH (phosphatidylinositol glycan anchor biosynthesis class H)
- PIGK (phosphatidylinositol glycan anchor biosynthesis class K)
- PIGL (phosphatidylinositol glycan anchor biosynthesis class L)
- PIGM (phosphatidylinositol glycan anchor biosynthesis class M)
- PIGN (phosphatidylinositol glycan anchor biosynthesis class N)
- PIGO (phosphatidylinositol glycan anchor biosynthesis class O)
- PIGP (phosphatidylinositol glycan anchor biosynthesis class P)
- PIGQ (phosphatidylinositol glycan anchor biosynthesis class Q)
- PIGS (phosphatidylinositol glycan anchor biosynthesis class S)
- PIGT (phosphatidylinositol glycan anchor biosynthesis class T)
- PIGU (phosphatidylinositol glycan anchor biosynthesis class U)
- PIGV (phosphatidylinositol glycan anchor biosynthesis class V)
- PIGW (phosphatidylinositol glycan anchor biosynthesis class W)
- PIGX (phosphatidylinositol glycan anchor biosynthesis class X)
- PIGY (phosphatidylinositol glycan anchor biosynthesis class Y)
- PIGZ (phosphatidylinositol glycan anchor biosynthesis class Z (Gwada blood group))
- PLEKHA8 (pleckstrin homology domain containing A8)
- PLEKHA8P1 (pleckstrin homology domain containing A8 pseudogene 1)
